Organism: Homo sapiens
Source: Enrichr library PFOCR Pathways 2023
Set type: genes read from a pathway figure of a published paper
Resource: https://pfocr.wikipathways.org/

Genes (9):
- ADAP1 (ArfGAP with dual PH domains 1)
- RAB3A (RAB3A, member RAS oncogene family)
- SNAP25 (synaptosome associated protein 25)
- STMN1 (stathmin 1)
- STX1A (syntaxin 1A)
- SYN1 (synapsin I)
- SYN2 (synapsin II)
- SYN3 (synapsin III)
- VAMP2 (vesicle associated membrane protein 2)

Gene list: PMC7415260 F4
Study: PMC7415260
